Relations of Homo sapiens HARBI1 in curated interaction databases, through Pathway Commons

HARBI1 interacts with NAIF1 (IntAct/BioGRID) [PMID 28514442, 33961781].